Organism: Homo sapiens
Source: Harmonizome dataset Klijn et al., Nat. Biotechnol., 2015 Cell Line Gene Mutation Profiles
Set type: cell line
Association: gene-cell line associations by mutation of gene in cell line
Measurement: single nucleotide polymorphism by microarray

Genes (184):
SASH1, AKT3, SARNP, TNRC6C, MYLK3, ST7, BET1L, VANGL1, ZNF518B, WDR70, ST18, KIF1A, ZNF614, BOP1, WASF3, FBRSL1, DOK6, MYO19, TCEANC2, JAK2, ZNF875, RIMBP2, TLE2, SLC19A1, TBCD,
ABCA7, PDE4C, SRFBP1, HNRNPF, ICAM5, PTPRS, CYB5R4, NME4, LRP3, INTS11, PRDX4, TRIM56, BOC, TEX30, TGFB3, PNPLA6, LRPAP1, DBT, TRAK2, NAA20, ALG10, ANKRD17, PRDM15, KIAA1328, SEZ6,
ZDHHC11, ZFP64, TMA16, MAP3K1, MRPL44, MROH8, PEX19, ZMYM3, CTNND2, NES, SLC43A2, TBC1D32, MTUS1, KANK2, DIP2C, FSD1L, NUP35, HDAC9, SRCAP, MAP2, PKNOX1, ZNF629, UBE3B, LHX1, OXCT1,
RPIA, PRSS41, ATRX, CYB561, IRAK4, IGSF8, RHPN1, RAD51D, ENO1, RHOC, CCM2, ZDBF2, SLC33A2, RUNX1T1, SFT2D3, HFM1, FLNB, DTL, RSL24D1, TENM1, MAPT, MYBL1, ANKRD6, TEX15, LUM,
TXNDC17, MKI67, ITPR1, NUP37, NAV3, ATAD3B, MXRA8, LSM11, SLC15A4, PLEKHA7, TRIO, ALDOC, KCNJ3, DHRS7B, FASTKD3, ARPP19, TBX20, LMTK1, TP53, SLC1A4, LRRC8D, MICAL3, PDXK, PAK5, ARHGAP5,
PHF3, CMKLR2, PRP4K, SP1, LAMB1, TTC3, APC2, RNF213, LRFN5, SAPCD1, WASHC5, DIDO1, FAM13B, KLHL17, KMT2D, PTPN4, MIS12, ZNF585A, CASP8AP2, EPC2, SLIT2, HOXA3, SBNO1, SEMA6B, RHOG,
ZNF235, SNX17, AURKB, DPYSL3, DOK1, CAND1, CCNB1IP1, MIA3, PRPF3, CEP85, NBEAL2, SYTL1, AKAP1, TRIB1, JARID2, PCMT1, MSH2, CCDC62, PIK3CA, PRKDC, TFB1M, ASH1L, ZFHX4, ZNF746, NCAM2,
PTX3, KMT2C, ZEB2, KIRREL1, TBC1D1, WDR12, CCNE1, CFAP61, BIRC6

Set: NCI-N417
Small cell lung cancer cell line. (BRENDA Tissue and Enzyme Source Ontology, BTO_0003028)
